Organism: Homo sapiens
Source: Harmonizome dataset Klijn et al., Nat. Biotechnol., 2015 Cell Line Gene Expression Profiles
Set type: cell line
Association: gene-cell line associations by differential expression of gene across cell lines
Measurement: gene expression by RNA-seq

High expression (1337):
NDUFAF7 CEBPZOS GTF2F2 SH3YL1 NUFIP1 ABITRAM KRTCAP3 EIF4EBP3 PSMD14 SNORD89 N4BP2L2 ACP1 COX7A2L POLR1D SF3B6 RPL31 DTD1 RPS7 SFT2D3 ZMYM5 FANCL KANSL1L POMP SLC35D2 IAH1
MTIF3 UFM1 RPL6 EIF1AX MT-TY MT-TC COX5B METTL5 UCHL3 ACY1 EXOSC5 UQCR11 MACROD1 ACTR1B ABHD14A-ACY1 TRAPPC6A SPRYD7 EXOSC7 PSPC1 ECT2L DGUOK RPL24 SDHD NOSTRIN ERP44
LSMEM2 PREP SUMO1 SNRPG MTRF1 SERPINB6 NEK3 HDHD3 SUCLG1 SLC46A3 EML2 TRMT11 IWS1 MED4 MRPL48 RPS18 SAP18 LRRC75A TRABD2A PRDX5 RUNDC3B CEBPZ RPE EBPL GALNT12
OLA1 CXorf38 COG3 WBP4 POLR1C FARSB MPHOSPH10 MICU2 VPS29 MTRNR2L8 GTPBP10 RPL37A SELENOK SNHG29 ALG5 RPL35 ABHD11 COX6B1 TMEM179B NUP35 TRAPPC2 RPIA TMEM120A MT-TF PPP1R7
ESD ZC3H15 SNHG32 NDUFA13 DHRS7B ZNF57 BUD31 EXOSC8 WDR5B TMEM182 STK24 PDCL3 HSPA6 CRYL1 INO80B NAXD LOC100508408 SNRPD2 MT-TP HSPE1-MOB4 ZFAS1 SMIM26 BBLN DARS1 CEBPG
CIB1 AUH TPT1 CUL4A MITD1 FBXO25 MIX23 LOC100506860 GSTK1 TPRKB RPL21 RNF181 CUL3 GCSHP3 RPS3A ZNF823 ZNF799 RPL7A ZFAND2B EIPR1 ETHE1 RAB1A MT-TL1 RNF149 ORC4
GAS5 ZFAND2A CDC26 PET117 DNAJC15 BORA PIBF1 COA5 HSDL2 GNL3 SNUPN PP2D1 MGC16275 PCTP CAMKMT COQ10B ORMDL1 YIPF4 RALA DEDD2 RAB20 MICOS13 TMEM141 TSC22D1 COMMD6
CYP3A5 AAMP UBAC2 ARMC10 THAP9-AS1 TMEM139 MRPS31 NDUFA11 C17orf100 DCUN1D2 YAE1 ING1 RPF2 LSM7 BCKDHB DHRS12 TXN FUT2 ACSL5 CEACAM1 HSPE1 NFE2L3 RPS13 VWA8 SERPINB1
MDS2 DDIT3 TMEM126B SSB DYNLRB1 GTF2IRD1P1 PFDN2 MPHOSPH8 ZNF774 HOXB7 TGDS GLOD4 RLIG1 ACADVL UNC50 MRPS33 SETD9 SMPD2 MT-TE NIFK PERP NR4A2 OSBPL2 RPS21 HEBP2
XPA WDSUB1 EIF5B RPL36 KCNQ1 RARS2 ATIC PRELID3B FAM120A2P CCDC12 YIPF2 TXNDC9 GUCY2C DCTN6 NIFK-AS1 UQCC2 AIMP1 IFT88 CIAO1 SLC25A15 LGALSL GORASP2 RPL12 PSMB1 TAF10
APTR NT5C3A USP39 MOB4 CD302 LYRM4 APLF PTGES2 COA3 DNPEP PCCA FIS1 GRTP1 MT-ATP8 GPR35 JPX FKBP2 GFPT1 TAF1D MT-TT EPB41L4A-AS1 MGC72080 PTS GGH JRKL
CYB5A ADORA2B POR ZRSR2 GAS5-AS1 LSM5 PIGU LOC728730 RPS16 MTRES1 VRK2 INO80B-WBP1 GPCPD1 UBXN1 CLIC1 MT-TN COG6 ZP3 NDUFA7 SLC25A26 DIS3 CCDC174 VMA22 PARL RPL27A
NOP58 TIMCC IFNGR1 DEPDC4 RPL37 HMBS RPL29 ZNF195 RAB25 SFT2D1 PDCD2L SLC3A1 DNAJB1 STAP2 TRAF5 TSG101 MIR611 CMTM8 C9orf85 SERPINE3 SLC51A GPALPP1 ZNF3 PARP4 CCNB1IP1
THOC7 PPP2R2A OSER1 TCTA ORMDL2 SNHG15 TXLNG MPLKIP ZNF277 MIPEP RPL26 MOB2 RAB10 ZFAND1 GARNL3 DNAJC3-DT ZFAND5 RPL34 ABRACL ZNF44 SARNP FABP6 INE2 RPAIN PCID2
RPS10 KIZ SYAP1 LIPT1 ASNS USPL1 MRPL54 TAS2R68P ZNG1F PCGF1 COG5 CNOT11 PFDN6 SBDS RNF6 LRCH1 SSBP1 ZMYM2 PCNP NME7 EIF4EBP1 EPB41L4B CBX3 GTF3A SBDSP1
YIF1B CHMP2A ALDH2 PROSER1 RPPH1 PECR LGALS4 PLEKHG6 RPS15 AXDND1 PTCD1 SUPT20H RHBDD2 SLC2A4 SH3D19 TMEM177 MRPS10 MT-TR FAM162A RPS27A GTF2E2 CARS2 CNBP TLCD2 NOX1
BLOC1S1-RDH5 TPMT EEF1B2 BLOC1S1 MT-ND6 RBIS MPV17 GCA UQCRH PIGH FAU HMGB1 CNPPD1 PPIL4 LBX2-AS1 MTRFR RPS19 ANAPC13 PSAT1 NAA20 GGACT CD58 SMIM11 CWC15 RPL32
RPS10-NUDT3 MCMDC2 CDC16 NDFIP2 SMIM22 ZNF83 UBE2N CENPW SNORA65 THUMPD2 CHCHD2 ATP6V1C2 DENND1C NOL10 RPL27 ARPC3 ZIC2 CLYBL OCIAD2 TCEA3 ARSD NDUFA12 SLC25A25-AS1 SEC61B EPCAM
SAT1 MIR1244-1 RAB5A GMDS POC1B NFKBIB NAA16 LIN37 HIBADH NUB1 MANBAL SNORA31 PEMT CARS1 OSGEPL1 PSMG4 SNORD15A IL32 CCDC28A CYSTM1 MTRNR2L2 SMPDL3B RRP9 RALB GRIP2
MTCH2 ATP5MG PAN3 MRPL57 SNORD49B SNRPF CCNI2 COX14 CWC22 ABHD17C EDF1 TES RPL38 TYW5 CHCHD6 MRPS9 MLXIPL LOC100507217 MRPS18B ORC2 SAT2 SH3BGRL2 POLR2G RAB6A TMEM256
SPR TMEM38B TM9SF2 TMEM242 SYF2 MIR639 MT-TV TFB1M RARRES1 FBL WDR12 CLNS1A NANS TRPT1 BEST1 CHID1 LOC654342 AP4M1 FYRD1 SNHG5 STX17-AS1 UGGT2 ARRDC1 HACL1 DYNLT1
UBL5 PIGL TWF1 DIABLO STXBP2 LOC400099 SPRYD4 RBCK1 NPRL2 OFD1 PHF11 ESRRA OARD1 RPLP2 ETV2 CFAP68 C19orf33 AIFM3 PMS2P9 LINC00910 HOXB9 CD99P1 NGRN C11orf58 CIRSR
INPP1 MT-ND5 TBCA ACVR2A MGST3 AARSD1 RABEPK DYNC2LI1 TSPAN31 TIMM10B COPS7B NOP16 KCMF1 EIF4E2 RPS25 TMEM87B CIMIP2A ABHD1 AHCYL2 B3GNT2 MRPL30 HIGD1A MT-TA ERN2 CYP20A1
RPSA ZNF69 THAP4 ANAPC11 PPM1B TMEM60 MRPL42 LOC100506548 SPDYA TSPAN3 TMSB4X CCDC73 IFRD1 HNRNPA1P10 SUCLG2 KLHL23 SURF1 USP37 DBNDD2 NDUFB4 MED31 STAG3L4 PRKRA EFCAB10 FANCF
PHOSPHO2-KLHL23 SLC67A1 KLF5 RCN1 ACOT8 AK3 POLR1H LARGE2 CLDN7 AP1S1 ARHGAP32 CAPN5 SYS1-DBNDD2 EIF2A UBXN4 FUT4 MT-TK FBXO36 ZNF506 IFT54 PNPT1 NR2C2AP ZNF514 RAMAC HS1BP3
MIR1244-2 TTC19 GMPPA SNHG6 WDR74 HES1 GTPBP2 TCF7 LY75-CD302 PFDN5 MRPL16 NIPSNAP3A GK RSPH1 RHOB MTLN HPDL STK39 ZNF443 EEF1A1 RSL24D1 HSD17B8 MTX2 RPS27 GSS
GATC TIMM8B CD81 ZNF563 RPLP0P2 NELFE TMEM161A MRPL23 RPL17-C18orf32 SELENOH PDAP1 LYPLA1 CYB5B LINC00997 NORAD AMACR GABARAP JAGN1 NOXA1 ALS2CL RNR2 SNX5 SNRNP27 METTL2B CNPY3
PAK1 SLC4A5 PSMD13 ACSM3 TECR BSG EIF2S2 C1QTNF3-AMACR ILKAP GCOM1 SS18L2 KIF9 TMEM258 TST CCDC51 ATP1A1-AS1 TMEM223 CCNH COX7A2 MRPL50 HSD17B4 ATP5MC1 DPM2 TMEM126A CDC14B
NOXO1 ZNF780B ITM2C PEX13 PEX7 CCDC146 RPL23 ASIC1 EIF3K KCNQ1OT1 RPL15 RPS17 GALE PPA1 TSTD1 CPSF3 PLIN2 OAF MT-TH PHGDH POLR2H PTMA SOWAHC NDUFAF3 TBL2
CFAP69 DTX2 PRKAB1 TMED6 ACSS1 CYB5R2 SNORA41 RHOU DPY30 DLEC1 CRIPT TMEM54 ALKBH6 DLEU1 SDHAF4 RPS20 FAM86C2P ALAD TAX1BP1 ZNF554 INTS6 ZFP36 AK2 ADPRM CCDC112
TMEM147 MFF RHEB MIR4461 YPEL5 PMPCB RFXANK ZC3H8 HILPDA ALAS1 GNG10 LNX2 LACC1 ACAA1 MT-ND4L RPL9 MIR621 MIR616 ZNHIT1 BUD23 TMEM45B AMN SNHG7 LSM8 BTBD18
FAM89A RPS3 SMIM3 RPL18 B9D1 CASP8 CEP83 SNORA32 PA2G4P4 SNRNP35 VPS36 SNHG1 TMSB10 ADAT2 RNASEH2B PEBP1 MCUR1 CMAS UBE2F N4BP2L1 MRPS25 SLC35F6 CD9 ARF5 MRPS35
DNAJC3 RPS14 MISP TKFC RPS15A ABHD10 CALML4 RMP64 LOC100288798 PPIL3 STX3 SNORD69 CD164 PDIA5 DNAJC19 CYCS ATP5MF-PTCD1 PNKD ANKS6 ANO9 HSD17B12 CNIH4 RTN3 GGCT BRI3
ERCC5 MZT1 SLC71A2 REPS1 CALCOCO2 RHBDL1 NMRK1 DMAC2 UBAC2-AS1 MTRNR2L1 CLN5 SMIM20 MTIF2 PELI1 BCL2L15 TATDN1 STK16 ANXA4 EEF1AKMT1 RPL17 ETS2 MT-TW RMRP CXCL16 MT-TL2
HDDC3 PDCD10 SLC25A6 EIF5AL1 ZNF77 SLC66A3 CCDC25 LARP7 GATAD1 HSBP1L1 ARL4A RNF114 GDF15 LINC-PINT CLDN12 RPP21 NDUFB3 MICOS10 TMEM42 ATP5PD LAMTOR4 TRMT10C PPFIBP2 TTC38 DRAM2
FCGBP PGPEP1 CYBA PSMA1 ARFIP2 MRPS5 ANKH CEP72 CATSPERH ZDHHC6 PPIA PDK1 SMARCD2 FAHD2CP NUDT15 NOPCHAP1 SRSF3 PA2G4 MALAT1 MIR4700 SLC50A1 CLEC4A SCARNA9 PLB1 NAB1
VAMP8 VIL1 GEMIN6 TAF15 ASMTL-AS1 NDUFV3 SNORD119 DDX18 USP30 RNF43 LOC493754 PTRHD1 RPL18A PRMT3 MT-ATP6 SMIM7 SPICE1 TMEM243 LOC100506248 STAMBP SELENOS ZSCAN16 TOP1MT LAMP3 ATRAID
SPATA13 NDUFA10 DUS4L IMMT ETFA PPP1R36 TRMT112 IL23A NUS1 EEF1G SRSF7 MT-TI SEM1 GALNT4 SNORA59A DDX10 ITGB1BP1 RPS9 IFT20 VIPR1 GALNT3 ACADS ALG2 GTF2IRD1 TEX10
PSPH MRPL24 MYO15B GLB1 MUC3B SURF6 ORMDL3 WDR97 POC1B-GALNT4 SDAD1 CSTB COX6A1 DAP3 SECISBP2 LOC100130157 BIN1 ANKRD27 GPSM2 ATP6V1F TMBIM1 SLC35C1 ZUP1 DNAH12 VASP MYG1
CDK8 TJP3 BID EEPD1 CTDSP1 NHLRC3 SNORA75 PUS7 TRIB3 MT-TQ SERAC1 UBE2E1 PBX4 PLAAT3 PRKX TMEM35B PAQR8 DHRS7 SEC63 ZNF138 LAMTOR5 CHCHD7 CENPV RAB22A PSMB3
TMEM248 SET EIF2B4 CDADC1 TRUB2 EHHADH-AS1 METTL2A PGAP1 SLC25A20 BMP4 TMEM9B MYBPC3 CHCHD5 SELENBP1 TMEM59 COX4I1 ATP6V1G1 LRRC70 NXT1 GLUD1 MUC3A HMGCL AIP LOC648771 PEX16
RAPGEFL1 MIEN1 EIF3M CDHR5 RPS4X CCDC90B ATP1B1 POLR1G NDUFS3 SNORA7A ANKRD10-IT1 NUDT14 BIVM-ERCC5 LAMTOR2 LRRC23 RPL35A BANF1 ZBTB3 ZDHHC13 NCBP2 FBXO46 BICDL3P VILL ZMYND19 STEAP2
HMGA1P4 SPAG4 H4C5 UBAC1 NIF3L1 LRSAM1 U2AF1L4 SUMO2 WDR43 ARV1 ACVR1B SNORD36A GPX2 LOC100288152 GSTP1 AIMP2 DPH6 ACAT1 SHLD1 SMIM30 RPL10A EIF3F GOT1 PUS1 RN7SK
TOMM7 TSEN2 FAM131B KCTD14 DOCK6 TMEM216 PUDP MECR TIMM44 MLX RPL36A KATNA1 CYP2R1 ATP5MC3 YBX2 DDX1 TXNDC12 TLDC2 EFNB2 RN7SL1 SCG5 MICOS10-NBL1 TAF9 RPL14 TRAF3IP2
RTKN PPIG AGPAT2 DRC12 MKRN2 ABLIM2 OSBP RAB4B MAIP1 WDR83 LRRC1 MT-TG FLJ44635 SINHCAF SUGT1P3 NIT2 TMEM128 PLPP2 VSIG10 TAS2R14 IMPDH1 MMADHC APEH PLS1 FNTA
PNO1 YTHDF1 TMEM256-PLSCR3 DDC ZPR1 CA5B SMYD5 SNORD60 RAC1 UQCRQ YIF1A KDM7A-DT PIH1D2 EXD3 SUCLA2 EAPP ITM2B SNRPB2 SLC25A27 NDFIP1 BMP6 SEPTIN10 RPS28 OBI1 ROMO1
LMBRD1 NUP88 PRPH FAM8A1 CRLS1 C3orf52 ZNF593 KGD4 TM2D3 NARS2 STRADB SUGT1 ELF3 BORCS7 NOL7 DNAJB9 RPS12 PAM16 GUCA1B MIR4647 PSMD8 MANSC1 NUDT4 CA5BP1 IMP4
LOC143666 THSD1P1 DNAH1 TBC1D4 SEPTIN7P2 NDUFAF5 ATP5MK HPCA TMEM41A PRR19 SPOUT1 SCARNA17 DLD CHMP4B SBSPON ENTPD6 ZDHHC3 RPS23 STK25 NDUFA5 SAPCD1 TMEM68 LPAR6 RPL41 POLR2I
ATP5F1D PTCD3 SDCBP2 TEX264 CASP4 AGTPBP1 CTSV MIR1307 SYCP3 FKBP11 RIOX2 NDUFA8 PFDN4 AHCY LINC01003 DNAJC25-GNG10 CDKN1B ALDH3A2 SNORD102 RPL19 LETMD1 SHF AXIN2 SDC4 ZFAND6
TMEM69 IFNGR2 DPM1 SNORA5B CIDEC BLOC1S3 TGIF1 FLJ23867 MT-CO2 YEATS4 LAPTM4A MRRF PLEKHJ1 PAFAH1B3 HADHB GRID2IP PRSS8 SNORD36C LNX1 LINC03040 NUDT19 SNORA8 TRA2A ARFIP1 DPP7
SNRPE BZW2 ACTR3 YWHAEP1 PLPP1 LDHC DNAJC2 STT3B MED14 ARHGAP27 TJP2 PEX5 PLEKHB1 CYP2S1 ISCA1 SLC39A5 GPR160 SNX16 LOC100506469 SCARNA2 MAP3K13 ZNF800 WASHC3 HBP1 RAB6B
ELOC EIF1 ZNF396 TOM1L1 STPG4 MRPS22 FAM47E RPL22L1 GLO1 PTRH1 CLCN2 ABHD12 TAS2R20 CCDC191 CCT7 WNK4 PALD1 MIRLET7D COPZ1 TNFRSF1B KDM7A RPS8 GNG4 PGAP3 TCFL5
MIR4263 COX8A GSK3A HOXB3 NBL1 LMBR1 SLC67A2 PRELID2 FASTKD2 RAB3IL1 DPH7 CCDC175 SOX9 SLC35F2 PPP1R11 CA13 MRGBP ULBP1 NAGK CALCOCO1 PCK2 GPT2 NUP37 SNHG8 DDAH2
SCRN2 KIF16B PRH1 NT5C1B-RDH14 CCNG1 AFTPH GARS1 SRR SMKR1 MIR1182 METTL27 PATL1

Low expression (281):
GBF1, ZNF543, ZBTB37, EDRF1, GTF3C1, ATRX, DPP8, FEM1B, HAPSTR1, HUWE1, ZNF548, NEK11, LOC100510710, GBA1LP, FAM120C, PDPK1, SAMD15, C2CD3, FMR1-AS1, TMED8, ZFP91-CNTF, LOC100130172, COL5A2, NRDC, SNX29,
FAM168A, CCP110, TRIP11, MTOR, PANK3, LCOR, DCLRE1C, ZNF646, SRCAP, UBN1, TUBA1A, NDUFA6-DT, MFAP3, STXBP4, SON, RNF40, CABIN1, DDI2, MIR3618, ZRANB1, MECP2, NAGPA-AS1, MMGT1, NOMO2, ZNF106,
VESTAR, ZNF419, SSBP2, CCDC171, ANKLE1, C4B_2, ZNF41, MEIOB, TNRC6A, ZNF689, ZNF346, TTBK2, NDE1, TSNAXIP1, GPATCH2L, CEP97, MIR4745, EDC4, CSNK1G1, CCNT1, MLXIP, VPS13B, XPO6, ZMYM3, ERCC4,
GTF2A1, LOC124685, HMGA1P8, KNL1, HSP90AB2P, ATF5, VAMP7, CEP170, H1-10-AS1, CHM, MINDY2, VARS2, ATXN1L, LOC100286925, CYB5R5, PCNX4, TMEM254-AS1, LOC100506136, LDB3, LOC646719, RALGAPA1, ZNF81, APEX2, AP2A1, PI4KA,
RTCA-AS1, CHTF8, SLX4, HTT, SMARCA5-AS1, CENPI, ABRAXAS2, POLR1HASP, HCFC1, COG4, ZKSCAN2, ZNF771, MTF1, TAF3, ZNF26, MBTPS2, UBR1, PARP1, CRAMP1, NCOA2, DCTN1-AS1, SLC25A44, MYH11, AGO2, ZNF812P,
MIR1281, TRIM17, RSPRY1, ZFYVE26, NOMO1, UBFD1, MIR555, SPECC1L, C21orf91-OT1, MAN2A1, LOC100652897, TET2, FMR1, LNPEP, MARCHF3, CAVIN4, CDK11B, SLF2, VPS13D, TRIM23, UBXN7, ZNF444, BLTP2, PDPR, WDR24,
CCNF, CREBBP, CTDSPL2, SNX18, TXLNA, LOC100128105, FAM161B, ADAT1, ATF6, RAD54L2, SNORD84, PRR12, UBQLN2, MSMP, CEP135, BTBD7, VASN, MIR4737, ANKRD17, LDB1, USP11, MYO9A, GRIN3A, MAP3K3, ARSB,
POMT2, GPRASP1, NUP62, KLHL11, NEU3, RAD21-AS1, PEX6, PPP1R3F, MIR3661, SPNS1, ZNF609, PLEKHM2, ASPM, ZC3H7B, TEX9, ZNF865, CCDC134, MAP7D1, NBPF8, NRF1, PTBP1, ZNF8, SETD1A, VAC14, TSC2,
MORF4L2-AS1, GPATCH2, RPSA2, ZBED6, SUFU, CHD5, LOC100506639, ZNF550, MIR4743, PPP4R1, ADAR, KATNIP, CATSPERQ, TMPO-AS1, P3H1, AP4E1, TYMSOS, TAOK2, RBPJ, IL4I1, ARMC5, ARAF, SPRING1, GTF2I, SSC5D,
HERC1, ANKRD36BP1, SP140, DICER1, ROCK1, RBBP6, TMEM170A, CUL4B, MIR1306, NHLRC2, RPAP1, GTSE1, LMBRD2, RPTOR, CEP350, WDR44, MIR1915HG, NEB, NCDN, PIGG, PCF11, ZNF496, ESPL1, CFAP119, KCNN3,
SRGAP2B, WDR7, AMMECR1, NUP155, MKI67, KPNA6, MBTPS1, WNT2B, ATP10D, ZFP91, ZMYM4, PALS1, SLX4IP, KIF4A, SNORD43, USP49, SNIP1, ZNF778, TTLL5, MYBL1, G6PD, SNAP47, HIGD1B, LATS1, ZNF407,
SLC9A6, FTO, C4B, BLTP3B, ERCC6L2, LOC100132356

Gene set: SW 948
